microRNA set: NONHSAG004265
Species: Homo sapiens
Database: miEAA, NPInter mature

microRNAs (6):
- hsa-miR-185-3p
- hsa-miR-4306
- hsa-miR-4644
- hsa-miR-485-3p
- hsa-miR-491-3p
- hsa-miR-6884-5p
